GO term: sperm cytoplasmic droplet
Species: Homo sapiens
Database: Gene Ontology annotations
Description: A small amount of cytoplasm surrounded by a cell membrane that is generally retained in spermatozoa after spermiogenesis, when the majority of the cytoplasm is phagocytosed by Sertoli cells to produce what are called residual bodies. Initially, the droplet is located at the neck just behind the head of an elongated spermatid. During epididymal transit, the cytoplasmic droplet migrates caudally to the annulus at the end of the midpiece; the exact position and time varies by species. The cytoplasmic droplet consists of lipids, lipoproteins, RNAs, a variety of hydrolytic enzymes, receptors, ion channels, and Golgi-derived vesicles. The droplet may be involved in regulatory volume loss (RVD) at ejaculation, and in most species, though not in humans, the cytoplasmic droplet is lost at ejaculation. Note that the cytoplasmic droplet is distinct from 'excessive residual cytoplasm' that sometimes remains in epididymal spermatozoa, particularly when spermiogenesis has been disrupted.
Identifier: GO:0097598
Synonyms: sperm residual cytoplasm
Parent terms: is a cytoplasmic vesicle
Aspect: cellular component
Evidence codes: IEA electronic annotation

Genes annotated directly (3):
- PITHD1 (PITH domain containing 1): located in, IEA
- IFT172 (intraflagellar transport 172): located in, IEA
- NME8 (NME/NM23 family member 8): located in, IEA
